Diamond-Blackfan anemia 20
Saccharomyces cerevisiae S288C, Alliance of Genome Resources disease annotations

A Diamond-Blackfan anemia that has material basis in heterozygous mutation in the RPS15A gene on chromosome 16p12.3.

Identifier: DOID:0111891
Synonyms: DBA20; RPS15A-related Diamond-Blackfan anemia
Parent terms: is a autosomal dominant disease; is a Diamond-Blackfan anemia
Evidence codes: IEA electronic annotation

Associated genes (2):
- RPS22A (40S ribosomal protein uS8 RPS22A): implicated via orthology, IEA based on RPS15A (Hsa)
- RPS22B (40S ribosomal protein uS8 RPS22B): implicated via orthology, IEA based on RPS15A (Hsa)
